Angiolipoma
Homo sapiens, Harmonizome dataset DISEASES Text-mining Gene-Disease Association Evidence Scores 2025

A lipoma that is a painful subcutaneous nodule, having all other features of a typical lipoma. (Human Disease Ontology, DOID_3616)

Set type: disease
Association: gene-disease associations from automated text-mining of biomedical literature
Measurement: association by text-mining

Genes (41):
CD34, KRTAP4-9, TSC2, PECAM1, MDM2, TSC1, FLCN, CALD1, PRKD2, HMGA2, MTOR, FOLH1, FKBP1A, CDK4, FH, FGF23, NF1, LZTR1, LPP, MEN1, SPIC, PLAG1, PTEN, MME, SMARCB1,
CEACAM5, CD68, AFP, FNIP1, EWSR1, CD99L2, PDPN, SOX10, PIK3CA, KIT, CD99, FUS, CDKN2A, RASA1, LRRC37B, MITF
